Disease: mandibuloacral dysplasia type A lipodystrophy
Species: Xenopus laevis
Database: Alliance of Genome Resources disease annotations
Description: A mandibuloacral dysplasia that has material basis in homozygous or compound heterozygous mutation in the gene encoding lamin A/C (LMNA) on chromosome 1q22 and that is characterized by growth retardation, craniofacial anomalies with mandibular hypoplasia, skeletal abnormalities with progressive osteolysis of the distal phalanges and clavicles, and pigmentary skin changes. The lipodystrophy is characterized by a marked acral loss of fatty tissue with normal or increased fatty tissue in the neck and trunk.
Identifier: DOID:0081128
Synonyms: Craniomandibular Dermatodysostosis; lipodystrophy type A associated with mandibuloacral dysplasia; MADA; mandibuloacral dysplasia with type A lipodystrophy; mandibuloacral dysplasia with type A lipodystrophy, atypical
Parent terms: is a mandibuloacral dysplasia; is a lipodystrophy; is a Acro-Osteolysis
Evidence codes: IEA electronic annotation

Associated genes (2):
- lmna.L (lamin A/C L homeolog): implicated via orthology, IEA based on LMNA (Hsa)
- lmna.S (lamin A/C S homeolog): implicated via orthology, IEA based on LMNA (Hsa)
